Organism: Danio rerio
Source: Alliance of Genome Resources disease annotations
Evidence codes: IEA electronic annotation

Associated genes (4):
- rfx5 (regulatory factor X, 5): implicated via orthology, IEA based on RFX5 (Hsa)
- rfxap (regulatory factor X-associated protein): implicated via orthology, IEA based on RFXAP (Hsa)
- rfxank (regulatory factor X-associated ankyrin-containing protein): implicated via orthology, IEA based on RFXANK (Hsa)
- ciita: implicated via orthology, IEA based on CIITA (Hsa), Ciita (Mmu); IEA based on CIITA (Hsa)

Disease: MHC class II deficiency
A severe combined immunodeficiency that is characterized by deficiency of MHC class II molecules that causes lack of immune protection against bacteria, viruses, and fungi and thus causes early death in childhood, and has material basis in autosomal recessive inheritance of mutation in the CIITA, RFX5, RFXANK, and RFXAP genes.
Identifier: DOID:5812
Synonyms: BLS
Parent terms: is a severe combined immunodeficiency
